Organism: Danio rerio
Source: FishEnrichr library GO Biological Process GeneRIF Predicted zscore
Set type: genes predicted for the term from their co-expression with genes already linked to it

Genes (59):
abrab acvrl1 amh atf6 cdx1a cnr2 crb3a ctsk cxcl18b dla draxina ednraa egfra egr1 fbxo5 fgfrl1b fosab fosl2 havcr1 her12 hes1 il4r.1 il6st jdp2b klf2a
klf6a lef1 lyn mafba mespaa mmp14b mpeg1.1 msgn1 mul2 musk myod1 nkx2-5 nphs1 pdgfrb rangrf robo4 scube1 sdc4 six1b slc7a7 smad7 smad9 socs3a spns2 spry4
srgap2 tcf21 tfpi2 tgfb1a tgfb1b tnfrsf1a vegfd wt1a znf385c

Gene set: regulation of glial cell proliferation (GO:0060251)
